Organism: Mus musculus
Source: RegNetwork

Targets (7):
- Slc9a2 (solute carrier family 9 (sodium/hydrogen exchanger), member 2)
- T (brachyury, T-box transcription factor T)
- G6pd2 (glucose-6-phosphate dehydrogenase 2)
- Myh6 (myosin, heavy polypeptide 6, cardiac muscle, alpha)
- Psap (prosaposin)
- Mtch1 (mitochondrial carrier 1)
- Gpd2 (glycerol phosphate dehydrogenase 2, mitochondrial)

Regulator: Sp4 (trans-acting transcription factor 4)
